PMC7910460 F4
Homo sapiens, Enrichr library PFOCR Pathways 2023

Study: PMC7910460
Set type: genes read from a pathway figure of a published paper
Resource: https://pfocr.wikipathways.org/

Genes (10):
HEY1, MFN2, MXI1, MYC, NPAS2, PINK1, PPARA, SHMT2, TG, VHL
